PMC7875385-pgen.1008540.s022.xlsx-AR literature-Genes Differentially Expressed With MED19 Overexpression In The Presence Of Androgens That Are Associated With AR In The Literature AR
Homo sapiens, Enrichr library Rummagene transcription factors

Study: PMC7875385
Set type: gene sets mined from supplementary tables of open-access papers
Resource: https://rummagene.com/

Genes (51):
TGFB2, EPHA3, ERBB2, FSTL1, IGF1, ARG2, ROBO1, FN1, CXCR4, PLA2G2A, SDK1, CYP1A1, GPR158, SLC16A7, NIPSNAP3A, SEMA3C, ST8SIA4, NFATC4, TMSB4X, ATP1B1, TBC1D4, PEG3, CDK6, FHOD3, ID4,
IRS2, THBS1, INHBB, MDK, RELN, JAK2, RUNX1, TRPS1, ELOVL7, DPP4, INPP4B, GRIN3A, SMAD3, NIPSNAP3B, APOD, TWIST1, WNT5A, ADCY1, GNAI1, SLC16A6, LAT2, JAG1, BMX, SYT4, ADAMTS15,
RAB27A
